Disease: low molecular weight proteinuria with hypercalciuric nephrocalcinosis
Species: Xenopus tropicalis
Database: Alliance of Genome Resources disease annotations
Description: A Dent disease characterized by elevated levels of low molecular weight proteins in the urine, hypercalciuria, and nephrocalcinosis that has material basis in hemizygous or homozygous mutation in the CLCN5 gene on chromosome Xp11.22.
Identifier: DOID:0111815
Synonyms: low molecular weight proteinuria with hypercalciuria and nephrocalcinosis
Parent terms: is a Dent disease; is a nephrocalcinosis; is a Hypercalciuria
Evidence codes: IEA electronic annotation

Associated genes (3):
- clcn3 (chloride channel, voltage-sensitive 3): implicated via orthology, IEA based on ClC-c (Dme)
- clcn4 (chloride channel, voltage-sensitive 4): implicated via orthology, IEA based on ClC-c (Dme)
- clcn5 (chloride channel, voltage-sensitive 5): implicated via orthology, IEA based on CLCN5 (Hsa), ClC-c (Dme)
